Organism: Sus scrofa
Source: Gene Ontology annotations
Aspect: biological process
Evidence codes: IBA biological aspect of ancestor; IEA electronic annotation

Genes annotated directly (3):
- ANGPT1 (angiopoietin 1): involved in, IBA
- ANGPT2 (angiopoietin 2): involved in, IBA; IEA
- TEK (TEK receptor tyrosine kinase): involved in, IEA

GO term: Tie signaling pathway
The series of molecular signals initiated by an angiopoietin binding to the Tie receptor, and ending with the regulation of a downstream cellular process, e.g. transcription.
Identifier: GO:0048014
Synonyms: Tek receptor signaling; Tie receptor signaling pathway; Tie receptor signalling pathway
Parent terms: is a cell surface receptor protein tyrosine kinase signaling pathway
